Gene list: g20210a
Species: Homo sapiens
Database: Harmonizome dataset GeneRIF Biological Term Annotations
Set type: biological term
Association: gene-biological term associations from literature-supported statements describing functions of genes
Measurement: association by literature curation

Genes (12):
- ACE (angiotensin I converting enzyme)
- SERPINE1 (serpin family E member 1)
- F13A1 (coagulation factor XIII A chain)
- MTHFR (methylenetetrahydrofolate reductase)
- F5 (coagulation factor V)
- F8 (coagulation factor VIII)
- ITGB3 (integrin subunit beta 3)
- PROC (protein C, inactivator of coagulation factors Va and VIIIa)
- F2 (coagulation factor II, thrombin)
- G6PD (glucose-6-phosphate dehydrogenase)
- JAK2 (Janus kinase 2)
- APOC3 (apolipoprotein C3)
